Organism: Mus musculus
Source: Gene Ontology annotations
Aspect: biological process
Evidence codes: IBA biological aspect of ancestor; IEA electronic annotation; IMP mutant phenotype

Genes annotated directly (5):
- Bbof1 (basal body orientation factor 1): acts upstream of or within, IMP PMID:37494937
- Cfap54 (cilia and flagella associated protein 54): involved in, IMP PMID:26224312
- Dnah1 (dynein, axonemal, heavy chain 1): acts upstream of or within, IMP (occurs in sperm) PMID:11371505
- Spag16 (sperm associated antigen 16): acts upstream of or within, IMP (occurs in sperm) PMID:16382026; IMP (occurs in sperm) PMID:20042536
- Tekt4 (tektin 4): acts upstream of or within, IMP (occurs in sperm) PMID:17244819 | involved in, IEA; IBA

Genes annotated directly: involved in, IBA (18):
- Dnah10 (dynein, axonemal, heavy chain 10)
- Dnah11 (dynein, axonemal, heavy chain 11)
- Dnah12 (dynein, axonemal, heavy chain 12)
- Dnah14 (dynein, axonemal, heavy chain 14)
- Dnah17 (dynein, axonemal, heavy chain 17)
- Dnah2 (dynein, axonemal, heavy chain 2)
- Dnah3 (dynein, axonemal, heavy chain 3)
- Dnah5 (dynein, axonemal, heavy chain 5)
- Dnah6 (dynein, axonemal, heavy chain 6)
- Dnah7a (dynein, axonemal, heavy chain 7A)
- Dnah7b (dynein, axonemal, heavy chain 7B)
- Dnah7c (dynein, axonemal, heavy chain 7C)
- Dnah8 (dynein, axonemal, heavy chain 8)
- Dnah9 (dynein, axonemal, heavy chain 9)
- Dnai3 (dynein axonemal intermediate chain 3)
- Dnhd1 (dynein heavy chain domain 1)
- Dync2h1 (dynein cytoplasmic 2 heavy chain 1)
- Rsph9 (radial spoke head 9 homolog (Chlamydomonas))

Genes annotated directly: involved in, IEA (4):
- Cfap46 (cilia and flagella associated protein 46)
- Drc4 (dynein regulatory complex subunit 4)
- Rsph4a (radial spoke head 4 homolog A (Chlamydomonas))
- Rsph6a (radial spoke head 6 homolog A (Chlamydomonas))

Genes annotated directly: involved in, IEA; IBA (4):
- Tekt1 (tektin 1)
- Tekt2 (tektin 2)
- Tekt3 (tektin 3)
- Tekt5 (tektin 5)

Further genes annotated to more specific terms (218):
Adam3, Adcy3, Akap3, Akap4, Apob, Armc12, Armc2, Armc3, Ash1l, Atp1a4, Atp2b4, AU040320, Bbs2, Bbs4, Cabcoco1, Cabs1, Cacna1e, Capstert, Catsper1, Catsper2, Catsper3, Catsper4, Catsperb, Catsperd, Catspere1,
Catspere2, Catsperg2, Catsperh, Catsperq, Catsperz, Ccdc146, Ccdc159, Ccdc181, Ccdc183, Ccdc188, Ccdc38, Ccdc39, Ccdc40, Ccnyl1, Celf3, Cep128, Cep131, Cep70, Cep78, Cfap107, Cfap119, Cfap126, Cfap141, Cfap144, Cfap157,
Cfap161, Cfap20, Cfap206, Cfap210, Cfap251, Cfap276, Cfap43, Cfap44, Cfap45, Cfap47, Cfap52, Cfap53, Cfap57, Cfap58, Cfap61, Cfap65, Cfap68, Cfap69, Cfap70, Cfap77, Cfap90, Cfap95, Cfap97d1, Chrna7, Cimap1a,
Cimip2a, Cimip2b, Cimip2c, Cyb5d1, Ddx4, Dnaaf11, Dnaaf5, Dnaaf6, Dnaaf6rt, Dnai1, Dnaja1, Dnajb13, Dnali1, Dpcd, Drc1, Drc5, Drc7, Dusp21, Dusp3, Dydc1, Dynll2, Dzip1, Efcab6, Efcab9, Efhb,
Efhc1, Efhc2, Enkur, Eno4, Fam170a, Fsip2, Gapdhs, Garin2, Garin3, Garin5a, Garin5b, Gk2, H1f6, Hoatz, Ift81, Ift88, Ing2, Inpp5b, Insl6, Ints13, Iqcg, Iqcn, Iqub, Klc3, Ldhc,
Lrrc23, Lrrc46, Ly6k, Lztfl1, Meig1, Met, Mfsd6l, Misfa, Mns1, Mycbpap, Neurl1a, Nme5, Nme7, Nme8, Nphp4, Nsun7, Odad3, Pacrg, Pdcl2, Pfn4, Pgk2, Pierce1, Pierce2, Pla2g3, Pldi,
Pltp, Poc1b, Prm3, Prss55, Qrich2, Rabl2, Rhox5, Ribc1, Ribc2, Ropn1, Ropn1l, Rsph1, Rsph14, Rsph3a, Rsph3b, Saxo4, Septin12, Septin4, Slc22a14, Slc22a16, Slc9b1, Slc9b2, Slc9c1, Slco6c1, Slirp,
Smcp, Sord, Spaca9, Spag6l, Spag8, Spata33, Spef2, Spem1, Spem3, Spmip10, Spmip11, Spmip5, Spmip6, Spmip8, Spmip9, Taf7l, Tbc1d21, Tektip1, Tektl1, Tex101, Tle6, Tmem232, Tmf1, Tnp1, Tnp2,
Tpgs1, Tssk4, Tssk6, Ttc12, Ttc21a, Ttll1, Ttll3, Ttll5, Ttll8, Tuba1a, Tubb4b, Txndc2, Ube2b, Vdac3, Vps13a, Wt1, Yif1b, Zmynd12

GO term: cilium movement involved in cell motility
Movement of cilia mediated by motor proteins that contributes to the movement of a cell.
Identifier: GO:0060294
Parent terms: is a cilium movement; part of cilium-dependent cell motility
Child terms with annotated genes: flagellated sperm motility (238)
